Relations of Homo sapiens TPM3 in curated interaction databases, through Pathway Commons

TPM3 interacts with AAR2 (BioGRID) [PMID 28515276, 33961781]; AARS1 (HPRD) [PMID 16263121]; ACSL1 (BioGRID) [PMID 35831314]; ACTA1 (HPRD) [PMID 11106625]; ACTB (IntAct/BioGRID/HPRD) [PMID 9108196, 26496610]; ACTG1 (HPRD) [PMID 16263121]; ACTN1 (BioGRID/HPRD) [PMID 16263121, 26344197]; ACTN2 (BioGRID) [PMID 26344197]; ACTN4 (BioGRID) [PMID 26344197]; ADD1 (IntAct/BioGRID) [PMID 26496610]; AGR2 (BioGRID) [PMID 30575818, 31436131]; AGRN (BioGRID) [PMID 29872149]; AHCYL1 (BioGRID) [PMID 26344197]; ALDOA (HPRD) [PMID 16263121]; ANLN (IntAct/BioGRID) [PMID 26496610, 31586073]; ANTXR1 (BioGRID) [PMID 34285210]; APBB1 (IntAct) [PMID 24284412]; APOE (BioGRID) [PMID 27684187]; AR (BioGRID) [PMID 32814769]; ARHGAP11A (IntAct/BioGRID) [PMID 32203420]; ARHGAP39 (BioGRID) [PMID 32203420]; ATF2 (IntAct) [PMID 22304920]; ATN1 (IntAct) [PMID 32814053]; ATP1A1 (BioGRID) [PMID 26344197]; ATP5PB (BioGRID) [PMID 26344197].
TPM3 interacts with ATXN1 (IntAct/BioGRID) [PMID 25959826, 32814053]; AURKB (BioGRID) [PMID 31586073]; BACE2 (IntAct) [PMID 32814053]; BAP1 (BioGRID) [PMID 35446349]; BCAR1 (IntAct) [PMID 28007913]; BCAR3 (IntAct) [PMID 17353931]; BCKDK (IntAct/BioGRID) [PMID 32707033]; BIRC3 (BioGRID) [PMID 30948266]; BLOC1S6 (BioGRID) [PMID 25416956]; BMI1 (IntAct) [PMID 34316702]; BRCA1 (BioGRID) [PMID 22990118]; BTF3 (BioGRID) [PMID 33644029]; C1orf216 (IntAct/BioGRID) [PMID 21516116, 25416956, 32296183]; CALCOCO1 (IntAct/BioGRID) [PMID 28514442]; CALM1 (BioGRID) [PMID 24981860]; CALM2 (BioGRID) [PMID 24981860]; CALM3 (BioGRID) [PMID 24981860]; CALR (BioGRID) [PMID 24981860]; CAP1 (BioGRID) [PMID 22863883]; CAPZA2 (IntAct/BioGRID) [PMID 26496610]; CAPZB (BioGRID) [PMID 35271311]; CAVIN1 (BioGRID) [PMID 33961781]; CAVIN3 (IntAct/BioGRID) [PMID 32296183, 33961781]; CCAR2 (BioGRID) [PMID 35831314]; CCDC102A (BioGRID) [PMID 33961781].
TPM3 interacts with CCDC102B (BioGRID) [PMID 25416956]; CCDC146 (BioGRID) [PMID 25416956]; CCDC6 (BioGRID) [PMID 33961781]; CCHCR1 (IntAct/BioGRID) [PMID 25416956, 25910212, 29892012, 32296183]; CCNF (BioGRID) [PMID 33729478, 36114006]; CD274 (BioGRID) [PMID 32941674]; CDC123 (BioGRID) [PMID 22939629]; CDK2 (IntAct/BioGRID) [PMID 21319273, 26496610]; CDK5RAP2 (IntAct) [PMID 35709258]; CDK7 (BioGRID) [PMID 36042349]; CDK9 (BioGRID) [PMID 26209609]; CEP63 (IntAct) [PMID 35709258]; CEP78 (BioGRID) [PMID 24981860]; CFAP184 (BioGRID) [PMID 33961781]; CFTR (IntAct) [PMID 17110338, 29924966, 36012204]; CHRM3 (IntAct/BioGRID) [PMID 28298427]; CHUK (IntAct) [PMID 14743216]; CIT (BioGRID) [PMID 31586073]; CKB (BioGRID) [PMID 26344197]; CKMT1A (BioGRID) [PMID 26344197]; CKMT1B (BioGRID) [PMID 26344197]; CNN1 (HPRD) [PMID 2161834]; COLEC10 (HPRD) [PMID 16236267]; COQ2 (IntAct) [PMID 29128334]; COX15 (IntAct) [PMID 29128334].
TPM3 interacts with COX4I1 (BioGRID) [PMID 26344197]; COX5A (BioGRID) [PMID 26344197]; CROCC (BioGRID) [PMID 33961781]; CTBP1 (IntAct) [PMID 31041561]; CTNNB1 (BioGRID) [PMID 27684187]; CUL3 (IntAct/BioGRID) [PMID 21145461, 35563538]; CUL7 (BioGRID) [PMID 24711643]; CYC1 (BioGRID) [PMID 26344197]; DAPK1 (IntAct/BioGRID) [PMID 25852190]; DCTN5 (BioGRID) [PMID 35831314]; DDX24 (BioGRID) [PMID 35864588]; DISC1 (IntAct/BioGRID) [PMID 29961565]; DLD (IntAct) [PMID 29128334]; DNM1L (IntAct) [PMID 29128334]; DPP4 (BioGRID) [PMID 34709727]; DTNA (BioGRID) [PMID 20111909]; DUX4 (IntAct/BioGRID) [PMID 26816005]; DVL2 (IntAct/BioGRID) [PMID 21516116]; DYRK3 (IntAct/BioGRID) [PMID 32707033]; EAPP (BioGRID) [PMID 33961781]; ECD (BioGRID) [PMID 33961781]; ECT2 (BioGRID) [PMID 31586073]; EEF2 (HPRD) [PMID 16263121]; EFTUD2 (BioGRID) [PMID 28515276]; EGFR (BioGRID) [PMID 24797263].
TPM3 interacts with EIF1B (IntAct) [PMID 17353931]; EIF3H (HPRD) [PMID 16263121]; EIF3M (HPRD) [PMID 16263121]; EIF4A2 (IntAct/BioGRID) [PMID 17353931]; EIF6 (IntAct) [PMID 17353931]; ELAVL1 (BioGRID) [PMID 19322201]; ESR1 (IntAct/BioGRID) [PMID 31527615]; ESR2 (IntAct/BioGRID) [PMID 21951318]; EXOC4 (BioGRID) [PMID 33961781]; EZH2 (BioGRID) [PMID 36517590]; FAM9C (IntAct/BioGRID) [PMID 25416956, 32296183]; FASN (BioGRID/HPRD) [PMID 16263121, 22863883]; FBP1 (BioGRID) [PMID 32041737]; FBXO5 (IntAct/BioGRID) [PMID 21988832]; FBXW7 (BioGRID) [PMID 33658012]; FGA (IntAct/BioGRID) [PMID 32296183]; FGF11 (BioGRID) [PMID 28027390]; FHIP1B (IntAct/BioGRID) [PMID 34882091]; FKBP3 (BioGRID) [PMID 24981860]; FKBP4 (BioGRID) [PMID 22863883]; FKBP5 (BioGRID) [PMID 22863883]; FLNA (HPRD) [PMID 16263121]; FN1 (IntAct/BioGRID) [PMID 19738201]; FOS (IntAct/BioGRID) [PMID 35140242]; FOXC1 (BioGRID) [PMID 34551306].
TPM3 interacts with FOXO1 (BioGRID) [PMID 36964488]; FTSJ1 (IntAct) [PMID 17353931]; FURIN (BioGRID) [PMID 34709727]; GAPDH (HPRD) [PMID 16263121]; GATA4 (IntAct/BioGRID) [PMID 35140242]; GEMIN5 (BioGRID) [PMID 35831314]; GFM1 (IntAct/BioGRID) [PMID 30021884]; GNAI2 (HPRD) [PMID 16263121]; GOLGA4 (BioGRID) [PMID 35831314]; GPC1 (BioGRID) [PMID 27576135]; H2BC21 (IntAct/BioGRID) [PMID 30021884]; HDAC4 (BioGRID) [PMID 27684187]; HDAC6 (BioGRID) [PMID 35676659]; HDAC8 (IntAct/BioGRID) [PMID 23752268]; HDDC3 (BioGRID) [PMID 25416956]; HDLBP (BioGRID) [PMID 36244648]; HLA-B (IntAct) [PMID 17353931]; HOMER1 (BioGRID) [PMID 33961781]; HOMER2 (BioGRID) [PMID 33961781]; HOOK2 (IntAct/BioGRID) [PMID 21516116]; HOOK3 (BioGRID) [PMID 28718761]; HSF1 (BioGRID) [PMID 33961781]; HSF2 (IntAct/BioGRID) [PMID 25416956, 25910212, 31515488, 32296183]; HSF4 (IntAct/BioGRID) [PMID 32296183]; HSP90AA1 (BioGRID) [PMID 16263121, 22863883].
TPM3 interacts with HSP90AB1 (IntAct/BioGRID/HPRD) [PMID 16263121]; HSPA1A (HPRD) [PMID 16263121]; HSPA1B (HPRD) [PMID 16263121]; HSPA5 (BioGRID) [PMID 36042349]; HSPA8 (BioGRID) [PMID 35831314]; HSPA9 (BioGRID) [PMID 35831314]; HSPB1 (BioGRID) [PMID 22939629]; HSPB8 (IntAct/BioGRID) [PMID 32707033]; HSPH1 (BioGRID/HPRD) [PMID 16263121, 35831314]; HTRA4 (IntAct/BioGRID) [PMID 31470122]; IARS2 (HPRD) [PMID 16263121]; IFIT3 (IntAct/BioGRID) [PMID 21516116, 25416956, 25910212]; IKBIP (BioGRID) [PMID 21516116, 25416956]; IKBKE (IntAct) [PMID 14743216, 17353931]; IMP3 (IntAct/BioGRID) [PMID 28514442]; INSIG1 (BioGRID) [PMID 32322062]; INSIG2 (BioGRID) [PMID 32322062]; IQGAP1 (IntAct/BioGRID) [PMID 26496610]; ISG15 (BioGRID) [PMID 33024031, 34599178]; JUN (IntAct/BioGRID) [PMID 25609649, 28514442, 33961781]; JUNB (BioGRID) [PMID 33961781]; JUND (BioGRID) [PMID 33961781]; KCNE1 (BioGRID) [PMID 25416956]; KDM1A (BioGRID) [PMID 33961781]; KDM6B (BioGRID) [PMID 30224337].
TPM3 interacts with KIF14 (BioGRID) [PMID 31586073]; KIF20A (BioGRID) [PMID 31586073]; KIF5B (BioGRID) [PMID 33961781]; KIFC3 (BioGRID) [PMID 25416956]; KLF10 (IntAct/BioGRID) [PMID 35140242]; KLF3 (IntAct/BioGRID) [PMID 35140242]; KLF9 (IntAct/BioGRID) [PMID 35140242]; KLK6 (IntAct) [PMID 32814053]; KXD1 (IntAct/BioGRID/HPRD) [PMID 16189514, 25416956, 25910212, 32296183, 33961781]; KYNU (BioGRID) [PMID 22939629]; LARS1 (BioGRID) [PMID 27684187]; LCA5L (IntAct/BioGRID) [PMID 25416956, 31515488]; LDHA (HPRD) [PMID 16263121]; LOXL2 (BioGRID) [PMID 31409639]; LRPPRC (BioGRID) [PMID 35831314]; LRRK2 (IntAct/BioGRID) [PMID 20876399, 31046837]; LURAP1 (IntAct/BioGRID) [PMID 25416956, 31515488]; MAD1L1 (IntAct/BioGRID) [PMID 21516116, 25416956, 25910212, 32296183]; MAGEA11 (BioGRID) [PMID 25416956]; MAGED2 (BioGRID) [PMID 22863883]; MAP3K7 (IntAct/BioGRID) [PMID 32707033]; MAP4 (BioGRID) [PMID 35831314]; MAPT (IntAct) [PMID 35063084]; MARCKS (BioGRID) [PMID 24981860]; MAST2 (IntAct/BioGRID) [PMID 23414517].
TPM3 interacts with MCC (IntAct/BioGRID) [PMID 17353931]; MCM2 (BioGRID) [PMID 25963833]; MCM3 (BioGRID) [PMID 22863883]; MDC1 (BioGRID) [PMID 22990118]; MDH1 (HPRD) [PMID 16263121]; METTL14 (IntAct/BioGRID) [PMID 29507755]; METTL2B (IntAct/BioGRID) [PMID 28514442]; MFN2 (BioGRID) [PMID 32877691]; MN1 (BioGRID) [PMID 31839203]; MOV10 (BioGRID) [PMID 22658674]; MST1R (IntAct/BioGRID) [PMID 35384245]; MT3 (BioGRID) [PMID 35503771]; MTCH1 (BioGRID) [PMID 26344197]; MTHFD1 (HPRD) [PMID 16263121]; MYC (BioGRID) [PMID 29467282, 35013218]; MYCN (BioGRID) [PMID 35013218]; MYG1 (HPRD) [PMID 16263121]; MYH7B (BioGRID) [PMID 26344197]; MYH9 (IntAct/BioGRID/HPRD) [PMID 16263121, 26496610, 35831314]; MYO18A (IntAct/BioGRID) [PMID 26496610]; MYO19 (IntAct/BioGRID) [PMID 26496610]; MYO5C (IntAct/BioGRID) [PMID 26496610]; NAA40 (BioGRID) [PMID 33916271]; NANS (HPRD) [PMID 16263121]; NDE1 (BioGRID) [PMID 33961781].
TPM3 interacts with NDEL1 (BioGRID) [PMID 33961781]; NDUFB10 (BioGRID) [PMID 26344197]; NEDD4 (IntAct/BioGRID) [PMID 24981860]; NEK2 (IntAct/BioGRID) [PMID 21900206]; NES (BioGRID) [PMID 33961781]; NKX2-5 (IntAct/BioGRID) [PMID 35140242]; NOD2 (BioGRID) [PMID 27812135]; NR2C2 (BioGRID) [PMID 30463901]; NTRK1 (BioGRID) [PMID 25921289]; NUF2 (BioGRID) [PMID 33961781]; NUMA1 (HPRD) [PMID 16263121]; NUP54 (IntAct/BioGRID) [PMID 32296183]; NXF1 (BioGRID) [PMID 22658674]; OBSL1 (BioGRID) [PMID 24711643]; ODAD1 (BioGRID) [PMID 25416956]; OGA (BioGRID) [PMID 22863883]; OIP5 (IntAct/BioGRID) [PMID 25416956, 25910212, 31515488, 32296183]; OPA1 (BioGRID) [PMID 32877691]; OSTF1 (BioGRID) [PMID 26344197]; PAN2 (BioGRID) [PMID 23398456]; PARK7 (IntAct/BioGRID) [PMID 24981860, 29128334]; PAXIP1 (BioGRID) [PMID 22990118]; PBX3 (BioGRID) [PMID 25416956]; PDHA1 (IntAct/BioGRID) [PMID 29128334]; PDIA4 (BioGRID) [PMID 24981860].
TPM3 interacts with PDLIM7 (IntAct/BioGRID) [PMID 26496610]; PEBP1 (BioGRID) [PMID 24981860]; PGAM1 (BioGRID) [PMID 24981860]; PGK1 (HPRD) [PMID 16263121]; PHF21A (BioGRID) [PMID 33961781]; PHLDB3 (IntAct/BioGRID) [PMID 32296183]; PIAS1 (BioGRID) [PMID 34537242]; PIH1D1 (BioGRID) [PMID 28515276]; PIM3 (IntAct/BioGRID) [PMID 32707033]; PKM (HPRD) [PMID 16263121]; PLEKHA4 (BioGRID) [PMID 31091453]; POC5 (IntAct) [PMID 35709258]; PPP1CB (IntAct/BioGRID) [PMID 26496610]; PPP1CC (IntAct/BioGRID) [PMID 26496610]; PPP2R1A (BioGRID) [PMID 35831314]; PPP6R3 (BioGRID) [PMID 35831314]; PRDX1 (BioGRID) [PMID 22939629]; PRKAB2 (IntAct) [PMID 24625528]; PRKAG2 (IntAct/BioGRID) [PMID 32707033]; PRKD1 (IntAct/BioGRID) [PMID 31980649]; PRKDC (HPRD) [PMID 16263121]; PRKN (BioGRID) [PMID 24244333, 35256949]; PRMT1 (BioGRID) [PMID 34728620]; PRMT5 (BioGRID) [PMID 35831314]; PRNP (BioGRID) [PMID 36543142].
TPM3 interacts with PRPF8 (BioGRID) [PMID 33961781]; PSAT1 (HPRD) [PMID 16263121]; PSMA2 (BioGRID) [PMID 26344197]; PSMA6 (BioGRID) [PMID 26344197]; PSMB5 (HPRD) [PMID 16263121]; PSMB7 (BioGRID) [PMID 35831314]; PSMC2 (BioGRID) [PMID 35831314]; PSMC5 (IntAct/BioGRID) [PMID 32296183, 35831314]; PSMC6 (BioGRID) [PMID 35831314]; PSMD1 (BioGRID) [PMID 35831314]; PSMD13 (BioGRID) [PMID 35831314]; PSMD2 (BioGRID) [PMID 35831314]; PSMD3 (BioGRID) [PMID 35831314]; PTMS (BioGRID) [PMID 24981860]; RAD18 (BioGRID) [PMID 31076518]; RAD21 (BioGRID) [PMID 22145905]; RAF1 (BioGRID) [PMID 36244648]; RAMP2 (HPRD) [PMID 16189514]; RBM8A (BioGRID) [PMID 24981860]; RBMXL1 (BioGRID) [PMID 33961781]; RCOR1 (BioGRID) [PMID 33961781]; RCOR3 (BioGRID) [PMID 33961781]; RHOBTB1 (BioGRID) [PMID 31871319]; RHOBTB2 (BioGRID) [PMID 31871319]; RHOG (IntAct) [PMID 33513601].
TPM3 interacts with RHOH (BioGRID) [PMID 31871319]; RHOU (BioGRID) [PMID 31871319]; RHOV (BioGRID) [PMID 31871319]; RIGI (BioGRID) [PMID 32513696]; RIN3 (IntAct/BioGRID) [PMID 32552912]; RIPK3 (IntAct) [PMID 14743216]; RND3 (BioGRID) [PMID 31871319]; RNF181 (BioGRID) [PMID 29511261]; RNF2 (BioGRID) [PMID 24457600]; RNF20 (BioGRID) [PMID 27557628]; RNH1 (BioGRID) [PMID 35831314]; RPL5 (HPRD) [PMID 16263121]; RPL7 (HPRD) [PMID 16263121]; RPLP0 (HPRD) [PMID 16263121]; RPS3A (HPRD) [PMID 16263121]; RPS4X (HPRD) [PMID 16263121]; RPS6 (HPRD) [PMID 16263121]; RPSA (HPRD) [PMID 16263121]; RPTOR (BioGRID) [PMID 25940091]; RXRA (BioGRID) [PMID 27684187]; S100A2 (HPRD) [PMID 9092943]; S100A4 (HPRD) [PMID 8120097]; SEC23IP (BioGRID) [PMID 22939629]; SEPTIN9 (BioGRID) [PMID 22939629]; SERF2 (HPRD) [PMID 16263121].
TPM3 interacts with SF3A2 (BioGRID) [PMID 22939629]; SGF29 (IntAct/BioGRID) [PMID 28514442]; SH3GLB2 (BioGRID) [PMID 35831314]; SHMT2 (BioGRID) [PMID 22658674]; SMAD3 (HPRD) [PMID 15527767]; SMARCA2 (BioGRID) [PMID 31753913]; SNAPIN (IntAct/BioGRID) [PMID 32296183]; SNRNP70 (BioGRID) [PMID 29802200]; SOAT1 (IntAct) [PMID 29128334]; SOD1 (BioGRID) [PMID 24981860]; SP1 (BioGRID) [PMID 22266860]; SPAG9 (IntAct/BioGRID) [PMID 28514442, 33961781, 35831314]; SPTAN1 (HPRD) [PMID 16263121]; SRC (IntAct/BioGRID) [PMID 31980649]; STAT5B (IntAct/BioGRID) [PMID 35140242]; STMN1 (BioGRID) [PMID 24981860, 26344197]; SUMO2 (BioGRID) [PMID 24981860]; SYCE1 (IntAct/BioGRID) [PMID 25416956, 25910212]; SYDE2 (IntAct/BioGRID) [PMID 32203420]; TAB2 (IntAct/BioGRID) [PMID 32296183]; TAF6 (BioGRID) [PMID 35831314]; TBCD (BioGRID) [PMID 26344197]; TCP1 (HPRD) [PMID 16263121]; TET2 (BioGRID) [PMID 29735542]; TFPT (IntAct/BioGRID) [PMID 16189514, 25416956, 25910212, 27107012, 32296183, 33961781].
TPM3 interacts with TGM2 (BioGRID) [PMID 35831314]; TGOLN2 (BioGRID) [PMID 35696571]; THAP1 (IntAct/BioGRID) [PMID 25416956, 32296183]; THAP7 (IntAct/BioGRID) [PMID 32296183]; THOC1 (BioGRID) [PMID 22939629]; TKT (BioGRID) [PMID 24981860]; TLK1 (BioGRID) [PMID 25416956]; TMOD1 (BioGRID/HPRD) [PMID 10871039, 34079125]; TMOD2 (HPRD) [PMID 8886980]; TMPO (BioGRID) [PMID 28902428]; TNF (BioGRID) [PMID 27545878]; TNNI1 (IntAct/BioGRID) [PMID 32296183]; TNNT1 (IntAct/BioGRID) [PMID 25416956, 25910212]; TNPO2 (BioGRID) [PMID 35831314]; TP53 (BioGRID) [PMID 25144556]; TP73 (BioGRID) [PMID 20308539]; TPM1 (BioGRID) [PMID 22939629, 26186194, 26344197, 33961781]; TPM2 (BioGRID) [PMID 22939629, 33961781]; TPM3P9 (BioGRID) [PMID 33961781]; TPM4 (IntAct/BioGRID) [PMID 22939629, 32296183, 33961781]; TRAP1 (IntAct/BioGRID) [PMID 21988832]; TRIM24 (IntAct/BioGRID) [PMID 24981860]; TRIM26 (BioGRID) [PMID 33869196]; TRIM27 (BioGRID) [PMID 25416956]; TRIM33 (BioGRID) [PMID 24981860].
TPM3 interacts with TRIM37 (BioGRID) [PMID 33194618]; TRIM67 (BioGRID) [PMID 36215168]; TRIP6 (BioGRID) [PMID 25416956]; TRUB2 (IntAct) [PMID 27184079]; TSKS (IntAct/BioGRID) [PMID 32296183]; TSSC4 (BioGRID) [PMID 33961781]; TUBA1A (IntAct) [PMID 27291054]; TUBB3 (IntAct) [PMID 27291054]; U2AF2 (BioGRID) [PMID 35831314]; UBA1 (HPRD) [PMID 16263121]; UCHL1 (BioGRID) [PMID 32120844]; UFL1 (BioGRID) [PMID 32807901]; UNK (BioGRID) [PMID 29395067]; UQCRC2 (BioGRID) [PMID 26344197]; USP11 (BioGRID) [PMID 36490346]; USP15 (BioGRID) [PMID 35831314]; VDAC1 (IntAct/BioGRID) [PMID 17353931, 29128334]; VMP1 (IntAct/BioGRID) [PMID 30833792]; VPS52 (IntAct/BioGRID) [PMID 25416956]; WASH3P (BioGRID) [PMID 25416956, 25910212]; WASHC1 (BioGRID) [PMID 32296183]; WDR77 (BioGRID) [PMID 35831314]; WFDC2 (IntAct) [PMID 25362534]; WTAP (IntAct/BioGRID) [PMID 29507755]; XIAP (BioGRID) [PMID 36243803].
TPM3 interacts with XPO1 (HPRD) [PMID 16263121]; YWHAG (BioGRID) [PMID 35831314]; ZBTB18 (IntAct) [PMID 35800763]; ZFC3H1 (BioGRID) [PMID 33961781]; ZIC3 (IntAct/BioGRID) [PMID 35140242]; ZNF485 (IntAct) [PMID 27184079]; ZRANB1 (BioGRID) [PMID 35944360].